Organism: Homo sapiens
Source: MSigDB 2026.2.Hs, GO biological process

Members (104):
- GPR15 (G protein-coupled receptor 15)
- RIPOR2 (RHO family interacting cell polarization regulator 2)
- GAS6 (growth arrest specific 6)
- ABL2 (ABL proto-oncogene 2, non-receptor tyrosine kinase)
- IL27RA (interleukin 27 receptor subunit alpha)
- GCSAML (germinal center associated signaling and motility like)
- FUT7 (fucosyltransferase 7)
- CCL21 (C-C motif chemokine ligand 21)
- CADM1 (cell adhesion molecule 1)
- ABL1 (ABL proto-oncogene 1, non-receptor tyrosine kinase)
- JAM2 (junctional adhesion molecule 2)
- LRCH1 (leucine rich repeats and calponin homology domain containing 1)
- STK10 (serine/threonine kinase 10)
- WASL (WASP like actin nucleation promoting factor)
- DOCK8 (dedicator of cytokinesis 8)
- AIRE (autoimmune regulator)
- CCR2 (C-C motif chemokine receptor 2)
- CXCL12 (C-X-C motif chemokine ligand 12)
- CD200 (CD200 molecule)
- MSN (moesin)
- APOD (apolipoprotein D)
- DEFA1 (defensin alpha 1)
- SPN (sialophorin)
- RIPK3 (receptor interacting serine/threonine kinase 3)
- HSD3B7 (hydroxy-delta-5-steroid dehydrogenase, 3 beta- and steroid delta-isomerase 7)
- PTK2B (protein tyrosine kinase 2 beta)
- RET (ret proto-oncogene)
- CH25H (cholesterol 25-hydroxylase)
- CXCL10 (C-X-C motif chemokine ligand 10)
- SAA1 (serum amyloid A1)
- AIF1 (allograft inflammatory factor 1)
- CYP7B1 (cytochrome P450 family 7 subfamily B member 1)
- GATA3 (GATA binding protein 3)
- CCL7 (C-C motif chemokine ligand 7)
- P4HB (prolyl 4-hydroxylase subunit beta)
- OXSR1 (oxidative stress responsive kinase 1)
- MIA3 (MIA SH3 domain ER export factor 3)
- GPR15LG (G protein-coupled receptor 15 ligand)
- CCR7 (C-C motif chemokine receptor 7)
- F11R (F11 receptor)
- CXCL17 (C-X-C motif chemokine ligand 17)
- CD99 (CD99 molecule (Xg blood group))
- ITGAL (integrin subunit alpha L)
- ASCL2 (achaete-scute family bHLH transcription factor 2)
- SLC8B1 (solute carrier family 8 member B1)
- AKT1 (AKT serine/threonine kinase 1)
- TBX21 (T-box transcription factor 21)
- GCSAM (germinal center associated signaling and motility)
- PIK3CD (phosphatidylinositol-4,5-bisphosphate 3-kinase catalytic subunit delta)
- SPNS2 (SPNS lysolipid transporter 2, sphingosine-1-phosphate)
- WNK1 (WNK lysine deficient protein kinase 1)
- FUT4 (fucosyltransferase 4)
- CXCL13 (C-X-C motif chemokine ligand 13)
- MSMP (microseminoprotein, prostate associated)
- CCL20 (C-C motif chemokine ligand 20)
- TNFRSF14 (TNF receptor superfamily member 14)
- RHOA (ras homolog family member A)
- CCL26 (C-C motif chemokine ligand 26)
- GNAI1 (G protein subunit alpha i1)
- CKLF (chemokine like factor)
- KLRC4-KLRK1 (KLRC4-KLRK1 readthrough)
- S1PR1 (sphingosine-1-phosphate receptor 1)
- LGALS9 (galectin 9)
- MYO1G (myosin IG)
- CCR6 (C-C motif chemokine receptor 6)
- S100A7 (S100 calcium binding protein A7)
- WNT5A (Wnt family member 5A)
- ADAM10 (ADAM metallopeptidase domain 10)
- CCL2 (C-C motif chemokine ligand 2)
- GPR25 (G protein-coupled receptor 25)
- CXCL16 (C-X-C motif chemokine ligand 16)
- FADD (Fas associated via death domain)
- DEFA4 (defensin alpha 4)
- CD69 (CD69 molecule)
- ADTRP (androgen dependent TFPI regulating protein)
- PIK3CG (phosphatidylinositol-4,5-bisphosphate 3-kinase catalytic subunit gamma)
- TMEM102 (transmembrane protein 102)
- ADAM17 (ADAM metallopeptidase domain 17)
- XCL1 (X-C motif chemokine ligand 1)
- NEDD9 (neural precursor cell expressed, developmentally down-regulated 9)
- PADI2 (peptidyl arginine deiminase 2)
- DSG4 (desmoglein 4)
- CD200R1 (CD200 receptor 1)
- ARTN (artemin)
- PLEC (plectin)
- SLC12A2 (solute carrier family 12 member 2)
- ZAP70 (zeta chain of T cell receptor associated protein kinase 70)
- KLRK1 (killer cell lectin like receptor K1)
- XG (Xg glycoprotein (Xg blood group))
- GPR183 (G protein-coupled receptor 183)
- APP (amyloid beta precursor protein)
- PYCARD (PYD and CARD domain containing)
- CRTAM (cytotoxic and regulatory T cell molecule)
- CCL5 (C-C motif chemokine ligand 5)
- ITGB3 (integrin subunit beta 3)
- DEFA1B (defensin alpha 1B)
- CXCR3 (C-X-C motif chemokine receptor 3)
- ITGA4 (integrin subunit alpha 4)
- CCL4 (C-C motif chemokine ligand 4)
- STK39 (serine/threonine kinase 39)
- CXCL11 (C-X-C motif chemokine ligand 11)
- ADAM8 (ADAM metallopeptidase domain 8)
- MADCAM1 (mucosal vascular addressin cell adhesion molecule 1)
- CCL3 (C-C motif chemokine ligand 3)

Set: GOBP_LYMPHOCYTE_MIGRATION
lymphocyte migration
Exact source: GO:0072676
